Organism: Homo sapiens
Source: Rat Genome Database disease ontology annotations
Evidence codes: IAGP association of genotype and phenotype

Genes annotated directly (6):
- CILP (cartilage intermediate layer protein): IAGP from ClinVar PMID:25741868
- GATA5 (GATA binding protein 5): IAGP from ClinVar PMID:25741868
- HLA-A (major histocompatibility complex, class I, A): susceptibility, IAGP PMID:16078323
- IRF2BP2 (interferon regulatory factor 2 binding protein 2): IAGP from ClinVar PMID:25741868
- PARN (poly(A)-specific ribonuclease): IAGP from ClinVar PMID:17576681
- SLC39A13 (solute carrier family 39 member 13): IAGP from ClinVar PMID:25741868

Further genes annotated to more specific terms (126):
- ACE (angiotensin I converting enzyme)
- ACTA2 (actin alpha 2, smooth muscle)
- ADAMTS13 (ADAM metallopeptidase with thrombospondin type 1 motif 13)
- ADIPOQ (adiponectin, C1Q and collagen domain containing)
- AGER (advanced glycosylation end-product specific receptor)
- AGT (angiotensinogen)
- ANXA5 (annexin A5)
- ARPC2 (actin related protein 2/3 complex subunit 2)
- BANK1 (B cell scaffold protein with ankyrin repeats 1)
- BDNF (brain derived neurotrophic factor)
- C3 (complement C3)
- CAV1 (caveolin 1)
- CCL2 (C-C motif chemokine ligand 2)
- CCL20 (C-C motif chemokine ligand 20)
- CCL3 (C-C motif chemokine ligand 3)
- CCL4 (C-C motif chemokine ligand 4)
- CCN1 (cellular communication network factor 1)
- CCN2 (cellular communication network factor 2)
- CCR2 (C-C motif chemokine receptor 2)
- CCR6 (C-C motif chemokine receptor 6)
- CD247 (CD247 molecule)
- CD86 (CD86 molecule)
- CDKN1A (cyclin dependent kinase inhibitor 1A)
- CENPC (centromere protein C)
- CFB (complement factor B)
- CHI3L1 (chitinase 3 like 1)
- CLU (clusterin)
- CNR1 (cannabinoid receptor 1)
- CNR2 (cannabinoid receptor 2)
- COL1A1 (collagen type I alpha 1 chain)
- COL1A2 (collagen type I alpha 2 chain)
- COL3A1 (collagen type III alpha 1 chain)
- CP (ceruloplasmin)
- CSF1 (colony stimulating factor 1)
- CSF3 (colony stimulating factor 3)
- CTSS (cathepsin S)
- CX3CL1 (C-X3-C motif chemokine ligand 1)
- CX3CR1 (C-X3-C motif chemokine receptor 1)
- CXCL10 (C-X-C motif chemokine ligand 10)
- CXCL16 (C-X-C motif chemokine ligand 16)
- CXCL5 (C-X-C motif chemokine ligand 5)
- CXCL9 (C-X-C motif chemokine ligand 9)
- CXCR3 (C-X-C motif chemokine receptor 3)
- CXCR6 (C-X-C motif chemokine receptor 6)
- EDN1 (endothelin 1)
- ELN (elastin)
- ESR1 (estrogen receptor 1)
- F11R (F11 receptor)
- F2 (coagulation factor II, thrombin)
- FAS (Fas cell surface death receptor)
- FASLG (Fas ligand)
- FBN1 (fibrillin 1)
- FCGR2A (Fc gamma receptor IIa)
- FLI1 (Fli-1 proto-oncogene, ETS transcription factor)
- FLT4 (fms related receptor tyrosine kinase 4)
- FOSL2 (FOS like 2, AP-1 transcription factor subunit)
- FSTL1 (follistatin like 1)
- GPX3 (glutathione peroxidase 3)
- GSTM1 (glutathione S-transferase mu 1)
- HDAC5 (histone deacetylase 5)
- HGF (hepatocyte growth factor)
- HLA-DQA1 (major histocompatibility complex, class II, DQ alpha 1)
- HLA-DQB1 (major histocompatibility complex, class II, DQ beta 1)
- HMGB1 (high mobility group box 1)
- HNRNPL (heterogeneous nuclear ribonucleoprotein L)
- ICAM1 (intercellular adhesion molecule 1)
- IFNG (interferon gamma)
- IGFBP3 (insulin like growth factor binding protein 3)
- IL10 (interleukin 10)
- IL13 (interleukin 13)
- IL17A (interleukin 17A)
- IL17F (interleukin 17F)
- IL1B (interleukin 1 beta)
- IL1R1 (interleukin 1 receptor type 1)
- IL2 (interleukin 2)
- IL23R (interleukin 23 receptor)
- IL25 (interleukin 25)
- IL27 (interleukin 27)
- IL27RA (interleukin 27 receptor subunit alpha)
- IL4 (interleukin 4)
- IL6 (interleukin 6)
- IRAK1 (interleukin 1 receptor associated kinase 1)
- IRF5 (interferon regulatory factor 5)
- JAK2 (Janus kinase 2)
- JAM3 (junctional adhesion molecule 3)
- KDR (kinase insert domain receptor)
- LBR (lamin B receptor)
- LMNA (lamin A/C)
- LTA (lymphotoxin alpha)
- MMP1 (matrix metallopeptidase 1)
- MMP3 (matrix metallopeptidase 3)
- MMP9 (matrix metallopeptidase 9)
- MUC1 (mucin 1, cell surface associated)
- NAT2 (N-acetyltransferase 2)
- NECTIN2 (nectin cell adhesion molecule 2)
- NGF (nerve growth factor)
- NOTCH4 (notch receptor 4)
- PECAM1 (platelet and endothelial cell adhesion molecule 1)
- PF4 (platelet factor 4)
- PGF (placental growth factor)
- PSORS1C1 (psoriasis susceptibility 1 candidate 1)
- PTGS2 (prostaglandin-endoperoxide synthase 2)
- PTPN22 (protein tyrosine phosphatase non-receptor type 22)
- RBP4 (retinol binding protein 4)
- RHOB (ras homolog family member B)
- S1PR5 (sphingosine-1-phosphate receptor 5)
- SELENOP (selenoprotein P)
- SERPINE1 (serpin family E member 1)
- SERPINF2 (serpin family F member 2)
- SIRT1 (sirtuin 1)
- SIRT7 (sirtuin 7)
- SLC11A1 (solute carrier family 11 member 1)
- SMARCAD1 (SNF2 related chromatin remodeling ATPase with DExD box 1)
- STAT4 (signal transducer and activator of transcription 4)
- TAP1 (transporter 1, ATP binding cassette subfamily B member)
- TAP2 (transporter 2, ATP binding cassette subfamily B member)
- TGFB1 (transforming growth factor beta 1)
- TGFBR1 (transforming growth factor beta receptor 1)
- TLR2 (toll like receptor 2)
- TNF (tumor necrosis factor)
- TNIP1 (TNFAIP3 interacting protein 1)
- TOP2A (DNA topoisomerase II alpha)
- TSLP (thymic stromal lymphopoietin)
- VEGFA (vascular endothelial growth factor A)
- VWF (von Willebrand factor)
- WRN (WRN RecQ like helicase)

Disease: scleroderma
A rheumatic disease that involves the abnormal growth of connective tissue, which supports the skin and internal organs.
Identifier: DOID:419
Synonyms: dermatosclerosis
Parent terms: is a rheumatic disease; is a collagen disease
Child terms with annotated genes: systemic scleroderma (120); localized scleroderma (12)
